# Anoikis (GO:0043276)

Organism: Homo sapiens
Source: Enrichr library GO Biological Process 2026
Set type: genes annotated to a Gene Ontology biological process
Resource: http://www.geneontology.org/

Genes (9):
- STK11 (serine/threonine kinase 11)
- IKBKG (inhibitor of nuclear factor kappa B kinase regulatory subunit gamma)
- AKT1 (AKT serine/threonine kinase 1)
- BMF (Bcl2 modifying factor)
- PIK3CA (phosphatidylinositol-4,5-bisphosphate 3-kinase catalytic subunit alpha)
- TSC2 (TSC complex subunit 2)
- DAPK2 (death associated protein kinase 2)
- MAP3K7 (mitogen-activated protein kinase kinase kinase 7)
- MTOR (mechanistic target of rapamycin kinase)
